microRNA set: UCCCCAC
Species: Mus musculus
Database: miEAA, miRBase Seed family mature

microRNAs (1):
mmu-miR-3971
